Organism: Homo sapiens
Source: Harmonizome dataset PFOCR Pathway Figure Associations 2024
Set type: pathway
Association: protein-pathway associations extracted from figures in published literature
Measurement: association by literature curation

Genes (24):
NRG3, TGFA, STAT1, ERBB2, RHEB, MTOR, NRG4, AR, STAT3, PDK1, BAD, VAV2, ERBB3, ERBB4, RIN1, PTEN, GRB2, RINL, EGF, BTC, SOS1, LIMK1, PAK1, GAB1

Set: PMC2710522__F1
Logic of EGFR/ErbB Signaling: Theoretical Properties and Analysis of High-Throughput Data (Pathway Figure Optical Character Recognition, )
Study: PMC2710522
Link: https://pfocr.wikipathways.org/figures/PMC2710522__F1.html
